Organism: Saccharomyces cerevisiae
Source: YeastEnrichr library PPI Hubs BioGRID 2018
Set type: interaction partners of the named gene

Genes (54):
CBF5, PRP43, HHT1, PXR1, ATG1, HMO1, PKP2, HHF2, ULP2, HTZ1, TOS3, DHH1, RLP7, SMT3, HTA2, SGF29, UBP3, HHF1, YRA1, PPN1, DBP2, UTP15, UTP5, RSP5, SWE1,
RPC82, HEK2, GCN5, NOP1, PRR2, HHT2, MMS22, YCK1, CNA1, AKL1, PUF2, NAB2, GAR1, CMK1, PTK2, CDC28, YCR087C-A, NOP56, ULP1, HRK1, YTA7, CRN1, SSB1, CDC14, SKA1,
CMP2, BRE5, NOP58, SBP1

Set: SRP40
